ADAR
Caenorhabditis elegans, Alliance of Genome Resources curated wild-type expression

Ring interneuron

Identifier: WBbt:0004011
Parent terms: is a head neuron; is a ADA; is a embryonic cell

Genes expressed here (42):
- acr-5 (Acetylcholine receptor subunit alpha-type acr-5): (Nematoda Life Stage, in situ reporter) PMID:33378642
- cam-1 (Tyrosine-protein kinase receptor cam-1): (Nematoda Life Stage, in situ reporter) PMID:10556063
- ceh-100 (Homeobox domain-containing protein): (L4 larva Ce, expression assay) PMID:32814896
- ceh-14 (LIM/homeobox protein ceh-14): (L4 larva Ce, in situ reporter) PMID:32814896
- ceh-18 (Homeobox protein ceh-18;POU domain protein): (L4 larva Ce, in situ reporter) PMID:32814896
- ceh-20 (Homeobox protein ceh-20): (L4 larva Ce, expression assay) PMID:32814896
- ceh-21 (Homeobox protein ceh-21): (L4 larva Ce, in situ reporter) PMID:32814896
- ceh-30 (Homeobox protein ceh-30): (L4 larva Ce, in situ reporter) PMID:32814896
- ceh-38 (Homeobox protein ceh-38;One cut domain family member): (L4 larva Ce, in situ reporter) PMID:32814896
- ceh-39 (Homeobox protein ceh-39): (L4 larva Ce, in situ reporter) PMID:32814896
- ceh-41 (Homeobox domain-containing protein): (L4 larva Ce, in situ reporter) PMID:32814896
- ceh-44 (Homeobox protein cut-like ceh-44): (L4 larva Ce, expression assay) PMID:32814896
- ceh-48 (One cut domain family member): (L4 larva Ce, in situ reporter) PMID:32814896
- ceh-58 (Homeobox domain-containing protein): (L4 larva Ce, expression assay) PMID:32814896
- ceh-74 (Homeobox domain-containing protein): (L4 larva Ce, in situ reporter) PMID:32814896
- ceh-82 (Homeobox domain-containing protein): (L4 larva Ce, in situ reporter) PMID:32814896
- ceh-88 (Homeobox domain-containing protein): (L4 larva Ce, in situ reporter) PMID:32814896
- ceh-89 (Homeodomain-only protein): (L4 larva Ce, expression assay) PMID:32814896
- che-7 (Innexin): (Nematoda Life Stage, in situ reporter) PMID:19621339
- dkf-2 (Serine/threonine-protein kinase dkf-2): (Nematoda Life Stage, in situ reporter) PMID:19671928
- dop-5 (G-protein coupled receptors family 1 profile domain-containing protein): (Nematoda Life Stage, in situ reporter) PMID:27984591
- eat-4 (Major facilitator superfamily (MFS) profile domain-containing protein;putative vesicular glutamate transporter eat-4): (Nematoda Life Stage, in situ reporter) PMID:9870947; (Nematoda Life Stage, in situ reporter) PMID:33378642; 1 more
- flp-26 (GGAGEPLAFSPDMLSLRF-amide): (Nematoda Life Stage, in situ reporter) PMID:33378642
- flp-7 (TPMQRSSMVRF-amide 2): (Nematoda Life Stage, in situ reporter) PMID:33378642
- frpr-7 (G-protein coupled receptors family 1 profile domain-containing protein): (Nematoda Life Stage, in situ reporter) PMID:30392795
- glr-4 (GLutamate Receptor family (AMPA)): (Nematoda Life Stage, in situ reporter) PMID:33378642
- glr-8 (Ionotropic glutamate receptor L-glutamate and glycine-binding domain-containing protein): (Nematoda Life Stage, in situ reporter) PMID:33378642
- inx-19 (Innexin-19): (Nematoda Life Stage, in situ reporter) PMID:17512411; (Nematoda Life Stage, in situ reporter) PMID:23093425
- lin-41 (Protein lin-41): (Nematoda Life Stage, expression assay) PMID:35622497
- mgl-2 (G-protein coupled receptors family 3 profile domain-containing protein): (Nematoda Life Stage, in situ reporter) PMID:31015396
- ncr-1 (NPC intracellular cholesterol transporter 1 homolog 1): (Nematoda Life Stage, in situ reporter) PMID:15509773
- npr-6 (G-protein coupled receptors family 1 profile domain-containing protein): (Nematoda Life Stage, in situ reporter) PMID:30392795
- pdf-1 (Pigment dispersing factor homolog pdf-1): (Nematoda Life Stage, in situ reporter) PMID:19686386
- srab-12 (Serpentine Receptor, class AB (class A-like)): (Nematoda Life Stage, in situ reporter) PMID:15618405
- srb-16 (Serpentine receptor class beta-16): (Nematoda Life Stage, expression assay) PMID:28662030
- sri-1 (Serpentine Receptor, class H): (Nematoda Life Stage, in situ reporter) PMID:29293491
- sri-18 (Serpentine Receptor, class T): (Nematoda Life Stage, in situ reporter) PMID:29293491
- unc-62 (Homeobox protein unc-62): (L4 larva Ce, in situ reporter) PMID:32814896
- unc-86 (Transcription factor unc-86): (L4 larva Ce, expression assay) PMID:32814896; (Nematoda Life Stage, immunohistochemistry) PMID:2257628; 1 more
- unc-9 (Innexin;Innexin unc-9): (Nematoda Life Stage, in situ reporter) PMID:19621339
- vab-7 (Homeobox protein vab-7): (L4 larva Ce, expression assay) PMID:32814896
- zag-1 (Zinc finger E-box-binding homeobox protein zag-1): (L4 larva Ce, in situ reporter) PMID:32814896
